Phenotype: Optic nerve compression
Species: Homo sapiens
Database: Human Phenotype Ontology gene annotations
Identifier: HP:0007807
Parent terms: is a Abnormal optic nerve morphology; is a Cranial nerve compression

Genes with this phenotype in their diseases (16):
- ATRX (ATRX chromatin remodeler): Cushing disease (ORPHA:96253, very rare)
- BRAF (B-Raf proto-oncogene, serine/threonine kinase): Cushing disease (ORPHA:96253, very rare)
- CA2 (carbonic anhydrase 2): autosomal recessive osteopetrosis 3 (OMIM:259730)
- CDH23 (cadherin related 23): Cushing disease (ORPHA:96253, very rare)
- CLCN7 (Cl-/H+ antiporter 7): Autosomal recessive malignant osteopetrosis (ORPHA:667, very frequent)
- NR3C1 (nuclear receptor subfamily 3 group C member 1): Cushing disease (ORPHA:96253, very rare)
- OSTM1 (osteoclastogenesis associated transmembrane protein 1): Autosomal recessive malignant osteopetrosis (ORPHA:667, very frequent)
- SNX10 (sorting nexin 10): Autosomal recessive malignant osteopetrosis (ORPHA:667, very frequent)
- TCIRG1 (T cell immune regulator 1, ATPase H+ transporting V0 subunit a3): Autosomal recessive malignant osteopetrosis (ORPHA:667, very frequent)
- TGFB1 (transforming growth factor beta 1): Camurati-Engelmann disease (ORPHA:1328, occasional); Camurati-Engelmann disease (OMIM:131300)
- TMEM53 (transmembrane protein 53): craniotubular dysplasia, Ikegawa type (OMIM:619727, 1/5)
- TNFRSF11A (TNF receptor superfamily member 11a): autosomal recessive osteopetrosis 7 (OMIM:612301)
- TNFSF11 (TNF superfamily member 11): Autosomal recessive malignant osteopetrosis (ORPHA:667, very frequent)
- TP53 (tumor protein p53): Cushing disease (ORPHA:96253, very rare)
- USP48 (ubiquitin specific peptidase 48): Cushing disease (ORPHA:96253, very rare)
- USP8 (ubiquitin specific peptidase 8): Cushing disease (ORPHA:96253, very rare)
